# PMC5301378-12863 2016 467 MOESM2 ESM.xls-sanga Zebu XP-CLR Gene summary-Additional File 2 Table S2 A Summary Of Genes From Sanga Vs Zebu B Indicus Xp-Clr Test Statistics Comparison DCLK3

Organism: Homo sapiens
Source: Enrichr library Rummagene kinases
Set type: gene sets mined from supplementary tables of open-access papers
Resource: https://rummagene.com/

Genes (111):
- ABHD17B (abhydrolase domain containing 17B, depalmitoylase)
- ACVRL1 (activin A receptor like type 1)
- ADAM2 (ADAM metallopeptidase domain 2)
- ALPK2 (alpha kinase 2)
- ATG101 (autophagy related 101)
- ATP8A1 (ATPase phospholipid transporting 8A1)
- BAALC (BAALC binder of MAP3K1 and KLF4)
- CAND1 (cullin associated and neddylation dissociated 1)
- CAPZB (capping actin protein of muscle Z-line subunit beta)
- CCDC170 (coiled-coil domain containing 170)
- CCDC60 (coiled-coil domain containing 60)
- CD226 (CD226 molecule)
- CENPF (centromere protein F)
- CHIC2 (cysteine rich hydrophobic domain 2)
- CITED4 (Cbp/p300 interacting transactivator with ED-rich tail 4)
- CLDN10 (claudin 10)
- CLIC4 (CLIC family member 4)
- CLYBL (citramalyl-CoA lyase)
- CMC1 (C-X9-C motif containing 1)
- CNTN1 (contactin 1)
- CNTN6 (contactin 6)
- COL9A2 (collagen type IX alpha 2 chain)
- COX6C (cytochrome c oxidase subunit 6C)
- CRPPA (CDP-L-ribitol pyrophosphorylase A)
- CXCL13 (C-X-C motif chemokine ligand 13)
- DDX6 (DEAD-box helicase 6)
- DHX40 (DEAH-box helicase 40)
- DPYD (dihydropyrimidine dehydrogenase)
- DSPP (dentin sialophosphoprotein)
- EFCAB6 (EF-hand calcium binding domain 6)
- EPHA5 (EPH receptor A5)
- EVC (EvC ciliary complex subunit 1)
- FAM110B (family with sequence similarity 110 member B)
- FANCL (FA complementation group L)
- FERMT1 (FERM domain containing kindlin 1)
- FGF18 (fibroblast growth factor 18)
- FOXD4 (forkhead box D4)
- FOXD4L1 (forkhead box D4 like 1)
- FOXD4L3 (forkhead box D4 like 3)
- FOXD4L4 (forkhead box D4 like 4)
- FOXD4L5 (forkhead box D4 like 5)
- FOXD4L6 (forkhead box D4 like 6)
- FYN (FYN proto-oncogene, Src family tyrosine kinase)
- GDA (guanine deaminase)
- GRIP1 (glutamate receptor interacting protein 1)
- GRXCR1 (glutaredoxin and cysteine rich domain containing 1)
- GSX2 (GS homeobox 2)
- HMGA2 (high mobility group AT-hook 2)
- IRAK3 (interleukin 1 receptor associated kinase 3)
- IYD (iodotyrosine deiodinase)
- KCNIP1 (potassium voltage-gated channel interacting protein 1)
- KCNQ4 (potassium voltage-gated channel subfamily Q member 4)
- KHDRBS2 (KH RNA binding domain containing, signal transduction associated 2)
- LNX1 (ligand of numb-protein X 1)
- LRP11 (LDL receptor related protein 11)
- MAP3K5 (mitogen-activated protein kinase kinase kinase 5)
- MB (myoglobin)
- MDM2 (MDM2 proto-oncogene)
- MPRIP (myosin phosphatase Rho interacting protein)
- MRAS (muscle RAS oncogene homolog)
- MRPL1 (mitochondrial ribosomal protein L1)
- MTHFD1L (methylenetetrahydrofolate dehydrogenase (NADP+ dependent) 1 like)
- NPM1 (nucleophosmin 1)
- NUDT3 (nudix hydrolase 3)
- NXPH2 (neurexophilin 2)
- OTP (orthopedia homeobox)
- OTUD1 (OTU deubiquitinase 1)
- PDGFRA (platelet derived growth factor receptor alpha)
- PGM5 (phosphoglucomutase 5)
- PLA2G2A (phospholipase A2 group IIA)
- PPP1R14C (protein phosphatase 1 regulatory inhibitor subunit 14C)
- PPP2R2C (protein phosphatase 2 regulatory subunit Bgamma)
- PRKN (parkin RBR E3 ubiquitin protein ligase)
- RAB11FIP2 (RAB11 family interacting protein 2)
- RAET1E (retinoic acid early transcript 1E)
- RAET1G (retinoic acid early transcript 1G)
- RAET1L (retinoic acid early transcript 1L)
- RANBP17 (RAN binding protein 17)
- RGS22 (regulator of G protein signaling 22)
- RIC3 (RIC3 acetylcholine receptor chaperone)
- RLF (RLF zinc finger)
- ROCK1 (Rho associated coiled-coil containing protein kinase 1)
- RTKN2 (rhotekin 2)
- SCML4 (Scm polycomb group protein like 4)
- SCN8A (sodium voltage-gated channel alpha subunit 8)
- SLC25A13 (solute carrier family 25 member 13)
- SLC6A2 (solute carrier family 6 member 2)
- SLIT3 (slit guidance ligand 3)
- SMIM23 (small integral membrane protein 23)
- SNX29 (sorting nexin 29)
- SNX29P2 (sorting nexin 29 pseudogene 2)
- SORCS1 (sortilin related VPS10 domain containing receptor 1)
- SORCS3 (sortilin related VPS10 domain containing receptor 3)
- SOWAHA (sosondowah ankyrin repeat domain family member A)
- SPTLC2 (serine palmitoyltransferase long chain base subunit 2)
- STK32B (serine/threonine kinase 32B)
- SYNE1 (spectrin repeat containing nuclear envelope protein 1)
- TM4SF4 (transmembrane 4 L six family member 4)
- TMEM270 (transmembrane protein 270)
- TOX2 (TOX high mobility group box family member 2)
- TSC22D1 (TSC22 domain family member 1)
- TTC39C (tetratricopeptide repeat domain 39C)
- URB1 (URB1 ribosome biogenesis factor)
- VAT1L (vesicle amine transport 1 like)
- WWP1 (WW domain containing E3 ubiquitin protein ligase 1)
- XDH (xanthine dehydrogenase)
- ZCWPW2 (zinc finger CW-type and PWWP domain containing 2)
- ZMPSTE24 (zinc metallopeptidase STE24)
- ZNF746 (zinc finger protein 746)
- ZNHIT6 (zinc finger HIT-type containing 6)
- ZPBP (zona pellucida binding protein)

Study: PMC5301378
